CCLFPEDS0001T
Homo sapiens, Harmonizome dataset DepMap CRISPR Gene Dependency

Renal Medullary Carcinoma cell line (Cancer Dependency Map)

Link: https://depmap.org/portal/cell_line/ACH-001163
Set type: cell line
Association: gene-cell line associations by sensitivity of cell line to gene knockdown
Measurement: relative cell proliferation

Genes (362):
PFKFB3, RIBC1, NF1, TCHHL1, TTC7B, TMEM198, SOAT1, SLC35D3, KREMEN1, TNKS, ARIH2, RNF26, CAPG, KCNQ1, ACTG2, ITGB7, SYNPO, CLPTM1, ST6GAL1, KLHL12, GAS2L1, PNP, SLC1A5, ABHD14B, CHAD,
IQCF2, OR9Q2, CCL24, UBXN4, ARL6IP1, CCNP, TLCD3B, DUSP7, NR6A1, KDR, HDGF, KRT18, RETREG3, CCDC117, MTR, MYL4, RMDN3, DEF6, SEZ6, MTX2, NECTIN4, NKIRAS2, ATRN, SELENBP1, NAT9,
LRRC59, IGF2BP2, WFDC1, DUSP12, GJA8, OR4M1, C2orf72, RASD1, GAST, PHIP, SLC16A11, LRP1, MMACHC, NFASC, ALDH2, CLDN4, TTC21A, LYLDT1, GSN, DLG5, ZNF195, BCAN, TGIF1, PLAAT2, ZNF629,
LYRM9, NAXE, TMEM9, KLHL3, AQP2, ATP1A4, TNS3, S1PR4, SBNO2, ALCAM, PRTN3, NES, SLC39A1, B3GNT8, SLC6A16, CORO2A, LCE6A, UQCC5, PGLYRP4, GOLGA2, ARID5A, WNT10B, IRF2BPL, FCHSD1, DEFA5,
OSBPL11, DNAJC14, DST, SFRP4, SLC9A5, CDH24, RNF41, ITPR3, HYAL1, DNM1, MAN1A2, DNAH6, ATXN1, NDN, EXOC3L1, TAB2, TMEM81, PDK2, ARL11, HIF1AN, TMEM147, IQCF6, TTC24, IGSF8, MYO1H,
SCGB1D2, GRB14, TMEM74, SLC68A1, SCGB1A1, KCNK4, ARHGEF11, CCDC9B, SNAI3, LUC7L, ZNF689, PPHLN1, SYT11, GTPBP10, E2F2, GPR50, GFAP, NHLH1, PIAS3, KBTBD13, OR4D6, CASTOR1, APEH, ANKRD23, OR51D1,
MFSD12, NOS2, PRR7, MDGA1, DDR2, NME1, MEA1, IGFBP4, CRAT, IQCF3, AMHR2, TAX1BP1, ATP6V0A1, NELL2, IHO1, VPS37C, PLK5, MIB1, PEAR1, ORAI3, NELL1, ANKRD13D, ACY1, RHOT2, CAVIN2,
ISX, APOA2, RSPH3, RET, XKR6, CUL7, SLC2A13, S100A11, SPG11, TSLIG3C, HK2, EIF2AK2, TPM1, PDIA2, MGRN1, TINAGL1, UAP1, ARHGEF19, H1-7, CAMP, BZW1, ZDHHC17, SLC2A7, ELL3, LONRF1,
SGMS1, CPSF7, HNF1B, LAMTOR1, SMARCD1, PRKCZ, ANKRD33, MANBAL, PEX6, SLC48A1, LY6D, PLA2G4D, SNX27, IKBKE, SMARCC2, SNX22, ADCY7, LGALS9, MAFF, SLC25A19, ZNF354C, N4BP3, ECSIT, ZBTB40, FBXO2,
BSN, SACK1D, KRT85, KLHL24, OR8K1, VOPP1, KCND3, PRAP1, NCOA5, CCDC8, EGLN1, CTSF, ST6GAL2, EPHA5, GALK1, HKDC1, DUSP1, SHF, DGKA, MTRR, PRUNE1, LAD1, PIP5KL1, APRT, CLEC4C,
GCK, TSSK3, BSCL2, MRPL2, LEPROTL1, ANKS1A, TM7SF2, STAB1, MYCBPAP, SLC45A2, VCF2, RHOH, RPTN, KRTAP9-9, ZDHHC18, AAAS, SPATA12, JMJD7, EDN2, SSBP4, AQP3, OSBPL9, IGSF21, MOSPD1, CCL3L3,
PPT2, LEMD2, PCDHA13, ITPKA, SEMA3C, MSS51, SLC13A2, KRT83, PGM3, NCR1, INF2, CCDC51, PLCB2, FBXO42, FAM110A, SLC2A11, LOC391003, STEAP2, MAGEB10, LRRC71, SDHA, NAGLU, OR6C2, FHOD1, PLA2G7,
BNIPL, RFXAP, SPCS1, GTF2I, ZFP36L1, P3H4, ARMCX4, LYSMD1, AREG, MYLK2, DOK3, HAPLN2, MPZ, LTB, C5orf47, DLEU7, PAK6, LDB1, SLC38A2, WDR6, PAQR6, ACSL3, TOR2A, SLC7A1, LYG2,
TTC22, ARHGAP24, ZNF222, SCRN2, RHOT1, TRMT13, PET100, RSPH9, SPANXN5, S100A2, TPST2, FOXN1, NRXN1, TP53BP1, CDK18, THNSL2, P2RX7, FGF22, NEIL3, STRIP1, PPIB, ECRG4, CCDC13, CD180, ZFYVE21,
SPMIP6, CELSR3, KRTAP4-8, LPCAT4, KPNA2, MANF, COX14, ITIH4, NDUFB5, TRMT10A, FLRT1, PTGS1
